Transcription factor: KLF7 (KLF transcription factor 7)
Species: Homo sapiens
Database: ChEA3 tissue library, brain
Content: genes co-expressed with the factor in samples of this tissue

Co-expressed genes (300):
TUBA1A, ELAVL4, MLLT11, DPYSL2, NREP, MAP1B, STMN2, RUNX1T1, CEP170, FNBP1L, AC007228.8, STMN1, ADD2, KIDINS220, DCX, CTB-88F18.3, RBFOX2, ATAT1, XPR1, GAGE12B, REEP1, CRMP1, NUDT3, DDX5, BCL11B,
TTC3, ROBO2, ST8SIA2, LBH, DCC, ELAVL2, ZC2HC1A, EIF4G2, MYT1, JAKMIP2, TP53BP1, BLCAP, NFIA, RP3-355L5.3, NFIB, GNG2, NEUROD6, CD200, NCAM1, PLPPR1, YWHAZ, NHLH2, SCN3A, KLF7P1, THSD7A,
SATB1, LCOR, POLR2B, RAB3D, STX12, TUBB3, LRRTM4, TMEM196, RGMB, NYAP2, USP22, TUBB, GNE, ALPK1, KIFAP3, INA, KDM5B, UNC79, RP3-403A15.5, RUFY3, UTS2B, EBF1, NOL4L, AFAP1, TOP2B,
SCN9A, GLG1, MAP6, IRGQ, TCF4, ASXL3, LRRC55, NOVA2, KIF21B, MARCHF4, ZNF286A, GSE1, MTSS1, CTD-2554C21.2, ONECUT2, EPHA5, TMEM35A, H3-3B, SHC4, ADH4, RP11-1415C14.3, DPYSL3, MAPK8, ATCAY, CHRNA3,
PAK5, RUBCN, PPIP5K2, SFMBT2, AC144568.4, BCL11A, HNRNPA1L2, SYT4, DUSP4, CLASP1, PGM2L1, LRP8, ROBO1, XKR4, PPP1R17, PCDHA4, PGAP1, RP11-343C2.10, SOX4, DPRXP1, PLXNA4, SGPL1, FNDC5, RP11-526A4.1, ZMYM2,
KMT2C, KLHL28, CORO2B, MAML3, LINC02898, SLITRK1, LRRC49, BAZ2B, BICD1, ZNF627, RP11-460G11.2, NRP1, AKR1B15, NOL4, TANC2, RPS2P45, ST18, SLCO5A1, ZNF286B, PTPRG, SLC5A7, SMPD3, GRIA1, PUM2, KAT6B,
PTPRO, CERS6, NRG1, OGA, ZNF532, GDAP1L1, ARIH1, PTEN, MPPED2, FRMD3, ACVR2A, DCAF7, GSK3B, FAM110B, PAPSS1, HAPSTR1, CEP15, RBP1, SETBP1, LRRN3, NECAP1, RDH16, SYN3, ST6GAL2, ST8SIA6,
SLC22A25, CASK, PATE4, ARL10, PPME1, ZNF292, TSC1, EFR3B, IFIT5, TBC1D8, KIF21A, CALM2, SEMA6A, TUBB2A, GRIP1, CORO1C, GCNT2, MAPRE2, TRO, CELSR3, DAB1, CBY3, CBLB, RAB2B, SEMA6D,
NEDD4L, VDAC3, EPPIN, OCIAD2, XKR7, NSD3, PHACTR1, SLC44A5, PLCXD2, HCN3, EPB41L4A, PRPH, CLASP2, MTMR6, VAT1, LRP12, TAGLN3, SLC6A15, NSG1, TMEM33, RAB3B, CTNND1, ANKLE1, ACSM2A, PSMD13,
AGO1, LRCH2, DRC3, RBMS3, DLX5, MATR3, SNX27, CPN2, UBE4A, TMCC1, MAGED2, NHLH1, TRIM36, CADM1, RFX3, TECRL, SRRM4, AMER2, SRGAP3, RP1-76C18.1, EHBP1, GLRA2, KCNE1, KPNA6, CSNK1A1,
TPTE2P2, GADL1, RTL6, MAGED4, ATAD1, TET2, AKAP6, SF3B1, RP11-749H20.3, PSMB5, EFCAB3, ZFAT, IGF1R, CAP1, FOXG1, NXPH4, INO80D, YPEL5, ACLY, GAP43, LMBR1L, PARP6, GABRB3, RTN4, APOL4,
HECW1, FUCA1, POTEC, SSBP2, UBE2H, TIGD1, PLXNA3, MAP4K4, LDHAL6CP, AKAP12, C3orf70, PTPN7, ZSWIM5, AC011295.1, SARS1, TET3, ANKRD44, AP002962.1, CTD-3006G17.2, ZNF812P, GSTA4, NEFM, ISL1, ATF2, SRGAP1
